Organism: Drosophila melanogaster
Source: FlyEnrichr library GO Molecular Function 2018
Set type: genes annotated to a Gene Ontology molecular function

Genes (15):
- alka (alkaliphile)
- CG11155 (uncharacterized protein)
- clumsy (clumsy)
- Ekar (Eye-enriched kainate receptor)
- GluRIIA (Glutamate receptor IIA)
- GluRIIB (Glutamate receptor IIB)
- GluRIIC (Glutamate receptor IIC)
- GluRIID (Glutamate receptor IID)
- GluRIIE (Glutamate receptor IIE)
- Grd (Glycine receptor)
- Ir21a (Ionotropic receptor 21a)
- Ir93a (Ionotropic receptor 93a)
- Lcch3 (Ligand-gated chloride channel homolog 3)
- Rdl (Resistant to dieldrin)
- SecCl (Secretory chloride channel)

Gene list: transmitter-gated ion channel activity (GO:0022824)
